Gene set: Channel Activity (GO:0015267)
Species: Homo sapiens
Database: Enrichr library GO Molecular Function 2026
Set type: genes annotated to a Gene Ontology molecular function
Resource: http://www.geneontology.org/

Genes (70):
ANO9, AQP1, AQP10, AQP11, AQP12A, AQP12B, AQP2, AQP3, AQP4, AQP5, AQP6, AQP7, AQP7B, AQP8, AQP9, BAK1, BAX, BCL2, BCL2A1, BCL2L1, BCL2L10, BCL2L2, BEST1, BEST2, BEST4,
BOK, C5, C6, C7, C8A, C8B, C8G, C9, CHRNA7, CHRNB1, CHRNB3, CHRNG, CLDN17, DCD, GSDMA, GSDMB, GSDMC, GSDMD, GSDME, KCNK3, MCL1, MCUB, MIP, MPEG1, MPV17,
P2RX5, P2RX6, PANX1, PANX2, PANX3, PRF1, RHAG, RHBG, RHCE, RHCG, RHD, SCNN1G, SLC12A2, SLC14A1, TMEM120A, TMEM120B, TMEM266, TRPA1, TRPM5, TRPV2
